ZFP1 (ZFP1 zinc finger protein)
Homo sapiens, ChIP-Atlas target genes

Method: ChIP-seq peaks within 1 kb of the transcription start site, averaged over public experiments; at most 1,000 genes are listed

Genes ranked by mean peak score (1000):
NPAS4, ZCWPW2, AZI2, XKR7, IQSEC3, MTRNR2L2, MTRNR2L8, WDR74, HTR5A, GLRA1, SCRN3, CIRSR, RMND1, DCPH1, CELSR3, L1CAM, SLC40A1, RPP21, CPLX2, RAB37, OPLAH, EPHA10, AMACR, MAPK8IP2, NRL,
DCAF11, PBXIP1, SIRT4, SNAP25, MED23, CDK5RAP1, DDAH2, INTS12, GSTCD, IRF9, KRTAP10-5, SLC45A4, STX16, ZBTB38, IPO4, STAT3, CHGB, DNAJB4, RPL27, PRMT5, CYB5R4, RPS7, VGF, NME1-NME2, NME1,
ZFAND4, SLC39A3, BARHL1, MRPL44, PEX3, ADAT2, MTIF2, KRTAP4-6, POLR2J3, KANSL3, LHFPL5, AAR2, WASHC2C, ANGEL2, AARS2, SCRT1, TACO1, RABGGTA, POLDIP3, TTI2, COPS7B, TRIP4, SMG8, TARM1, COX16,
TMEM242, GTF3C3, CSTF1, AURKA, POLR3E, DSTYK, CWC25, WDR36, SCAND1, RAD54L2, SST, ABCC6, TBC1D19, MTF2, TMEM181, SF3A3, NEURL2, CTSA, TEFM, PSMF1, SLC12A5, PLEKHM3, SMARCD2, CPPED1, RPS29,
ZNF165, DCAF10, ATP5MC2, DPY19L4, HMGN4, MRPS18C, HELQ, STMN3, C12orf57, GTF2H2C, SSBP1, NDUFAF1, RANBP3, C4B_2, C4B, TRIM74, CCDC88A, MRPS23, GDAP1L1, NUF2, DHRS4, ATR, RPS15, METTL9, WDR11,
NCOA7, MITD1, TRIB1, SLC24A1, INTS14, NRSN1, GTF2H2, NDUFS7, DCP1A, SF3B6, FAM228B, DRG2, ZBTB45, GRM2, NDUFAF5, ESF1, SLC25A21, RAB5IF, VTA1, NMBR, MMP24, DMAP1, UTP3, STX18, NDUFAB1,
TOP3B, CX3CL1, EDC4, PGBD5, RPL37, PTPRN, HPCA, CCAR2, EXD2, TSPAN10, NPLOC4, SCAMP3, PPIP5K2, KDM8, INTS5, GIN1, CCNL1, SNRPB2, LRRC59, H4C12, ETV4, TUT1, CDIPT, INO80B, SLC7A6OS,
SCFD1, PRMT7, POLR2C, CRB1, HEATR5A, FASTKD1, MARCHF4, TRAPPC6B, RHBDD1, IRS1, G6PC3, DDX18, ZC3H6, BAIAP2, MRPL58, DTD2, TIGD1, EIF4E2, TBL3, H4C3, PSMD3, UCKL1, RBM28, PAFAH2, HES3,
TRMT61B, AURKAIP1, TSLIG3B, HNRNPA1L2, SNRPB, CTNNB1, TMEM208, FBXL9P, SNX17, EIF2B4, WDR24, HP, ATXN2L, ALG10B, NDUFS3, MDP1, KBTBD4, RBBP5, DPP9, UBE2Q1, TMEM170A, NCBP3, TANK, ZNF205, FASTKD2,
SPNS1, EXOSC6, TMEM101, GTF2H2C_2, MRPS10, KRR1, HAL, GMCL1, OPA1, NOL7, CDIP1, OGDHL, ASF1A, MFF, CASP8, RBM17, IFT38, RPL31, MRPL1, UGGT1, TMA16, NTSR2, KNL1, GALK2, COPS2,
PPP6R1, CHD8, ATP6V0E2, TVP23B, MRPL45, TMEM230, NUP153, BNIP1, NUP54, ZMPSTE24, WTAP, SOD2, POLG, KLHL20, H2BC4, H2AC6, VNN3P, SCRT2, NGEF, E2F6, VPS29, RAD9B, GORASP2, COMMD2, SULT1A4,
SULT1A3, CCDC59, RTEL1, CCNC, APOA2, TMEM186, PMM2, TIMM13, THOC5, RPL38, PRDX1, ADRM1, NOL8, CENPP, ARL6IP1, UBR2, FRA10AC1, PARL, TM9SF4, EIF3CL, EIF3C, ASXL1, DNAJC6, CA5A, FUS,
EIF4A1, DBI, C2orf76, SACK1D, ATP5MC3, TATDN3, SLX1B, SLX1A, NSL1, BOLA2B, BOLA2-SMG1P6, BOLA2, ZNF3, FAN1, ZC3HC1, SNRPC, SAR1B, NPPB, KCNH6, SACM1L, DDX1, TPH2, PIGL, MDC1, COPS4,
RNASEH1, RETSAT, AP3S2, SEC24C, PIKFYVE, NOP16, HIGD2A, EIF2D, ACBD4, TRMO, SRRM3, PABPN1, CFAP418, PKP4, H4C15, H4C14, CRLS1, CXXC1, WDR70, RBBP9, FUT5, ZKSCAN2, USPL1, KATNA1, HMGB1,
ZNF337, SECISBP2L, IFTAP, IDH3B, SLC44A1, ACTR3, UBOX5, NDUFB3, H4C11, FASTKD5, HYCC2, CFAP20, BSDC1, ZSCAN12, TUFM, SH2B1, KDM3A, FRG1, ZNF23, SVOP, DR1, C6orf47, AGGF1, MIA2, RSPH3,
KAT5, UQCC1, TOMM6, SCGN, RPL10A, MRPS31, SEZ6, KCNK12, GSTA4, GOSR1, CMTR2, WDPCP, TOB2, SCAMP5, PMS2, MDH1, AIMP2, UNC80, SLC22A9, SURF6, PPP6C, PARP2, CYBA, CHRNB2, ALG1,
SRP54, SF3B5, FAM227B, DTWD1, ADPRHL1, KCTD5, GNG4, ZNF554, ZNF461, RBM45, MRPL19, FANCL, C18orf21, NUP107, NHLRC1, LONP2, DNAJB12, ABCC11, SLC35B1, NSA2, GFM2, BTBD18, RNF213, PCNA, LGALS3BP,
FBXO33, COMMD1, CCT4, ZNF76, TXNIP, SEC14L1, PSMD9, HPD, AQR, TXNDC9, TOR1AIP1, SRRT, PRRG2, NOSIP, EXOC2, EIF5B, BRMS1L, THUMPD1, SCNM1, MARCHF7, LYSMD1, EFTUD2, DNAAF19, NOL11, NECAP2,
GPR6, ETFDH, C4orf46, AP3B2, LARS2, ZKSCAN4, ZNF292, RGPD2, RGPD1, PPIL3, NIF3L1, MRPS16, HEXIM2, ZNFX1, PIGF, DNMT3A, CRIPT, TAF3, DHX8, LOC112694756, FBXO31, CCR7, SLC33A1, SLC30A6, GOT2,
C8orf33, TINF2, DRAP1, C11orf68, NAGK, ZNF286A, TRIM52, MOB4, LUC7L2, FMC1-LUC7L2, FANCI, RINT1, PSMD7, MNAT1, MLST8, HBS1L, EIF3E, THUMPD3, NIP7, KIFC1, ILF3, COG8, ZNF391, ZFYVE27, PSMA6,
PALB2, NR1H2, LARP1, G2E3, FANCD2, DCTN5, ZNF2, TOR1A, RANBP2, LOC110384692, FAM149B1, ECD, COX7A2, C4A, ARHGAP18, RBKS, PRADC1, NOL10, MAN2C1, CCT7, CCDC83, BABAM2, VWC2L, MTOR, C10orf88,
SPOP, RPS8, PRPF6, POLR1H, MDN1, RCL1, P4HA1, NXF1, NSFL1C, TAF13, RPTOR, PTPN4, MTERF1, GPX1, CRH, HIBCH, GOSR2, ALG10, ACIN1, NUTF2, MRPL53, CENPT, PPM1H, HEMK2, UQCRQ,
PPIH, NR1H3, KIF16B, GRM1, GDF9, COASY, ACP2, TAMM41, COPS8, CDK5RAP3, RPS3, KHK, CCDC92B, ASB6, SPAG16, PCOTH, MIPEP, ITFG2, CYCS, USP30, RPS3A, HIRIP3, FMC1, ZCCHC3, VMP1,
PTRH2, MAPK13, SLC3A2, RPL6, LTA4H, DUS2, DDX28, AGMAT, RPS15A, GJA10, EAPP, COMMD9, ZNF451, USP54, TMEM68, TGS1, MRPL52, HSPE1-MOB4, HSPE1, HSPD1, HEXIM1, HECTD1, BANP, ATG16L1, FGA,
ZNF350, TTC32, FAABTP, TIMM22, LONP1, CATSPERD, ST3GAL2, PPP4R3B, POLR3F, DZANK1, CCDC174, XRN2, WDR12, THADA, DDX19B, CARF, UGT2B10, MRPL40, HIRA, H4C2, TM9SF1, RBM12, PPP1R3C, NFKBIA, CPNE1,
RALGAPA1, PREPL, CAMKMT, ARSB, USP17L5, USP17L30, USP17L29, USP17L28, USP17L27, USP17L26, USP17L25, USP17L24, TRMT6, STAM2, RPS6, NABP1, MRPL3, MCM8, GTF2H3, F2, EIF2B1, CCDC107, TMEM259, RWDD1, DDX42,
CCDC47, BORCS7, ZNF764, RCC1, PCID2, DHX33, CUL4A, TMEM14B, SPRYD4, RPL29, NARS1, NCOA3, GINS3, AIP, TRIM46, TMED2, SULT2A1, PRPF18, NR0B2, LAMP1, KRTCAP2, CRK, UQCC6, ZMYND8, UCHL5,
RO60, NLRC4, MRPL24, HS3ST2, UQCC4, ZNF721, PIGG, EVI5, SCAF11, TERF2, ILF2, ZBTB9, WDFY1, NUS1, COMMD4, C17orf75, VPS25, PTPRS, ATF6, UGP2, TUBGCP3, SKIC2, RIN1, NELFE, GPR35,
WDR75, SUGT1, TSLIG3A, RBL1, POLR3G, MBLAC2, LOC389199, CEP120, APOL2, AFAP1, TRIAP1, NDUFB7, MBIP, DNAJC2, CES1, NAA20, DUS1L, BICDL1, ANK1, TRAK2, STRADB, SRSF1, PSMD12, MAZ, CENPA,
WIPF2, UEVLD, NEU4, LOC101928764, TTI1, SUGCT, SDR39U1, RPRD1B, MPLKIP, HSD17B11, KIF15, KIAA1143, ANKS4B, AHCY, TRAF7, TPK1, RDH14, NDUFS4, LTBR, DDX19A, AGT, ZKSCAN8, SNF8, PIGU, HDAC2,
EIF1AD, CPSF4L, BANF1, STAT1, PDE4C, YIPF3, POLR1C, HNMT, FAM177A1, EIF4A3, CASP10, UAP1, SEC62, OTUB1, GFM1, ACSL6, ABCA3, NUDT13, HMGA1, HDAC4, DNAJC25-GNG10, DNAJC25, CDK11A, TMTC3, SPATA22,
SLBP, RRP15, MRPL16, LEMD3, CHRM4, CEP290, ZNF460, SNX5, MRPL21, MGME1, IGHMBP2, CNPY2, RANBP17, PCBP2, ZNF830, SLC35A3, KMT2D, INO80C, FAM163B, CPNE9, CCT6B, ANAPC5, UBE2F, TMEM41A, SLC35A5,
METTL3, EXOC6B, ERCC1, EMC4, CPSF1, ATG3, SRP19, SELENOH, RRM1, RPL24, PTRHD1, PANK3, HEXA, CENPO, UBE2Z, ZBTB40, TRDMT1, TPRKB, MRPL39, MARCHF8, ECI1, SLC25A32, GALM, DCAF13, SF3A2,
PLEKHJ1, PKIG, MEMO1, KDM1A, EEF2K, DAXX, ZNF444, RPUSD4, PAQR4, MTMR9, SIRAL1, CCR6, TMEM14C, THTPA, PDCD6, TPD52L2, SAMD4B, PSMB4, KDSR, ALDH7A1, TIGD2, SNRPD1, PACSIN2, GCKR, EFNA1,
CRBN, CCNT1, TAF8, NOP9, DHRS1, ABCB6, ZNF184, TNFRSF21, SRARP, SGO2, RABGEF1, RAB18, PPT2, OSBPL7, ABT1, ZSCAN26, WDR48, STAU1, SCN11A, NFAT5, MYH7B, GSS, GSDMD, DDX27, RSRP1,
PCK1, KPNA5, FBXO38, DDX56, DBF4B, NMS, HNRNPD, ERCC5, UNC13A, MRPS15, LAMTOR5, KLF11, IMPDH2, DSN1, COPS6, TAS1R1, RPL23, RGL2, NOL9, HPR, FDXACB1, EBAG9, CFAP68, TTC4, SLC25A3,
RPS20, PRICKLE4, FRS3, RALGAPB, RAB30, PPARD, POLR3B, PIGBOS1, PIGB, FERMT1, AKAP11, GTF3C5, AP1G2, U2SURP, RPP14, RIOK1, NAGLU, HTD2, ARB2A, ERLEC1, DAGLB, CAGE1, ASB3, USP40, RPL37A,
POLE4, NOB1, INTS10, AASDH, TSSC4, TP53I3, SNRNP200, RBM19, AGK, TTC12, SLC25A10, ZNF212, NUTM1, NOP10, KCNH4, ZNRD2, TTC31, TRMU, PPIL4, EFCAB13, CLTC, ZC3H15, NOC3L, NDUFA6, MRM3,
GLOD4, EIF3G, AKR1A1, USP15, RSL1D1, NPDC1, NAE1, CABLES2, ARHGEF12, ANGPTL8, ACSM1, ZNF26, SEZ6L2, SCRIB, PET117, MAGOH, LINGO1, KAT14, FOXJ3, EPM2A, CDC16, ASPHD1, ANKRD40, ZFYVE19, TBX3,
SCG2, PGBD4, MSL2, EMC7, DNAJC17, YARS1, S100PBP, PDRG1, NUP62, LATS1, IL4I1, CHCHD5, ATG5, ATF5, LEMD2, BOD1L1, RPL15, NKIRAS1, KBTBD7, HINT1, CKMT1A, BRF2, PRR14, DPP8, VPS13B
